calmodulin-lysine N-methyltransferase activity
Gallus gallus, Gene Ontology annotations

Catalysis of the reaction: S-adenosyl-L-methionine + calmodulin L-lysine = S-adenosyl-L-homocysteine + calmodulin N6-methyl-L-lysine.

Identifier: GO:0018025
Parent terms: is a protein-lysine N-methyltransferase activity
Aspect: molecular function
Evidence codes: IBA biological aspect of ancestor; IEA electronic annotation

Genes annotated directly (1):
- CAMKMT (calmodulin-lysine N-methyltransferase): enables, IEA; IBA
